GO term: 3',5'-nucleotide bisphosphate phosphatase activity
Species: Canis lupus familiaris
Database: Gene Ontology annotations
Description: Catalysis of the reaction: 3',5'-nucleoside bisphosphate + H20 = 5'-nucleoside monophosphate + phosphate.
Identifier: GO:0097657
Parent terms: is a phosphatase activity
Aspect: molecular function
Evidence codes: IEA electronic annotation

Genes annotated directly (1):
- BPNT2 (3'(2'), 5'-bisphosphate nucleotidase 2): enables, IEA
